Compound: SB-342409
Species: Homo sapiens
Database: Probes & Drugs

Targets (4):
- GSK3A (glycogen synthase kinase 3 alpha): biochemical pActivity 6.71
- GSK3B (glycogen synthase kinase 3 beta): biochemical pActivity 6.71
- SLK (STE20 like kinase): inhibitor; biochemical pActivity 6.09
- STK10 (serine/threonine kinase 10): biochemical pActivity 6.51
